# collagen biosynthetic process

Organism: Caenorhabditis elegans
Source: Gene Ontology annotations
Aspect: biological process
Evidence codes: IBA biological aspect of ancestor; IDA direct assay; IMP mutant phenotype

The chemical reactions and pathways resulting in the formation of collagen, any of a group of fibrous proteins of very high tensile strength that form the main component of connective tissue in animals. Collagen is highly enriched in glycine (some regions are 33% glycine) and proline, occurring predominantly as 3-hydroxyproline (about 20%).

Genes annotated directly (6):
- let-268 (Procollagen-lysine,2-oxoglutarate 5-dioxygenase): involved in, IMP PMID:11071784
- lin-29 (C2H2-type domain-containing protein;Zinc finger transcription factor lin-29): involved in, IMP PMID:29604168; IMP PMID:31974205
- pdi-2 (Protein disulfide-isomerase 2): involved in, IDA PMID:18276589
- phy-4 (Fe2OG dioxygenase domain-containing protein): involved in, IDA PMID:18276589
- tmem-131 (Transmembrane protein 131 homolog): involved in, IMP PMID:32095531; IBA
- trpp-8 (Trafficking protein particle complex subunit 8): involved in, IMP PMID:32095531

Identifier: GO:0032964
Synonyms: collagen anabolism; collagen biosynthesis; collagen formation; collagen synthesis
Parent terms: is a biosynthetic process; is a collagen metabolic process
